Gene list: PMC3436227 F2
Species: Homo sapiens
Database: Enrichr library PFOCR Pathways 2023
Study: PMC3436227
Set type: genes read from a pathway figure of a published paper
Resource: https://pfocr.wikipathways.org/

Genes (11):
TLR6, TLR2, TLR1, TLR9, IRAK1, IRF3, TLR4, MYD88, TLR7, TRAF6, IRAK4
